Set: Tongue squamous cell carcinoma
Species: Homo sapiens
Database: Enrichr library Jensen DISEASES
Set type: genes associated with a disease
Resource: http://diseases.jensenlab.org/

Genes (10):
LNCAROD, LINC01526, LOC100506533, HSA-MIR-593-5P, LINC01503, PLSCR3, MIR639, TRIM14, HSA-MIR-2115-5P, LINC01525
